succinate dehydrogenase (quinone) activity
Rattus norvegicus, Gene Ontology annotations

Catalysis of the reaction: a quinone + succinate = a quinol + fumarate.

Identifier: GO:0008177
Parent terms: is a succinate dehydrogenase activity; is a oxidoreductase activity, acting on the CH-CH group of donors, quinone or related compound as acceptor
Aspect: molecular function
Evidence codes: IEA electronic annotation; ISO sequence orthology; ISS sequence or structural similarity; NAS non-traceable author statement

Genes annotated directly (4):
- Sdha (succinate dehydrogenase complex flavoprotein subunit A): contributes to, ISS; ISO | enables, IEA
- Sdhb (succinate dehydrogenase complex iron sulfur subunit B): contributes to, IEA; ISO | enables, IEA; ISS; ISO
- Sdhc (succinate dehydrogenase complex subunit C): contributes to, IEA; ISO
- Sdhd (succinate dehydrogenase complex subunit D): contributes to, IEA; ISO

Complexes and other annotated entities (1):
- Mitochondrial respiratory chain complex II: enables, NAS PMID:30030361
